protein aggregate center
Aspergillus nidulans FGSC A4, Gene Ontology annotations

Reversible aggregate of misfolded proteins and chaperones formed to shield thermosensitive proteins from degradation until conditions allow disaggregation and refolding.

Identifier: GO:0140453
Synonyms: protein aggregate centre
Parent terms: is a intracellular membraneless organelle
Aspect: cellular component
Evidence codes: IEA electronic annotation

Genes annotated directly (3):
- ANIA_02238 (putative DnaJ domain protein Psi): is active in, IEA
- ANIA_02731 (type I HSP40 co-chaperone YDJ1): is active in, IEA
- hsp90 (chaperone Hsp90): is active in, IEA
